Organism: Xenopus laevis
Source: Gene Ontology annotations
Aspect: molecular function
Evidence codes: IEA electronic annotation

Genes annotated directly: enables, IEA (9):
acp1.L, acp1.S, acp2.S, acp3.L, acp4.S, acp5.L, acp5.S, acp6.S, acp7.L

GO term: acid phosphatase activity
Catalysis of the reaction: an orthophosphoric monoester + H2O = an alcohol + phosphate, with an acid pH optimum.
Identifier: GO:0003993
Parent terms: is a phosphatase activity
